Organism: Homo sapiens
Source: ChEA3, literature ChIP-seq library
Content: genes bound by the factor in one published ChIP-seq study

Putative targets (3541):
PTPRK, FREM1, RGS1, CDH8, CAPZB, ARSJ, AGRP, MAS1, SPATA20, FAM53B, NUTF2, TSEN15, EIF4B, OR7E156P, ATP6V1H, MYO1B, COPG1, OR2T12, VAMP4, NAPG, MYH8, SOX5, PRUNE2, RAN, UBXN4,
MYOM3, CLDN11, NEO1, AUH, ARSK, PPP1R8, PHF21A, NFATC2, MACO1, ZNF177, THBS2, DHFR, ART3, SLC16A7, FLVCR2, IKZF1, CEACAM8, DDI2, MAP2K5, MYRIP, RGS12, TTC7B, ZNF780A, LARP1B, ZBTB43,
RAPH1, AZIN2, ANXA2P2, ESR2, ACHE, HMGCL, NKAIN1, MPP2, RADIL, NIBAN1, CPNE4, ADGRL3, DDR2, CSF1R, CHCHD3, ELAC2, TMEM131, TDRKH, ZNF300, TMEM92, FGF12, AGAP3, LIPT1, PRICKLE1, NLGN4X,
DLG2, GATA5, CLTA, NANOS2, MTMR2, A1CF, OR13G1, IL6ST, RARB, SENP1, MTX2, SMOC2, ITPR2, PAGE1, PKD1L1, PDCL3, RGMB, DMXL1, RAET1G, TSKS, CDH7, GPR139, GATA4, CHCHD5, IL20RB,
PAH, DOCK10, FXN, TCF7L1, TFRC, BET1, PCIF1, NYAP2, ZFP90, SDK2, IGSF11, UBC, ZNF717, UNC5D, CTTNBP2, RFX2, SFPQ, RASSF2, ATAD2B, LYPD4, CMIP, SYT16, CDH12, FABP6, MACF1,
SPOCK1, JPH1, DUSP26, SETX, FRMD4A, DLGAP5, FLNB, CAB39, RPS6KB1, EFCAB14, CALM2, MTSS1, DNAH3, PDE4B, PPID, CLK2P1, FRS3, COPS8, WWTR1, ITGB6, SPATA31B1P, DPH6, ARHGAP22, GATA3, AGER,
RYR1, CPNE8, ZNF678, BCL2, SPAG17, RNF150, ACSF2, MVB12A, HINT1, TFCP2, MYO1E, PARD3B, RBM43, LRRC17, FFAR2, SEMA3A, MYB, HAVCR2, GANC, ANGPT1, FAR1, LBH, COMMD10, RAPGEF4, SLC19A3,
SNX13, ATP2B2, DIS3L, IL1RAP, PTPN4, TTLL9, PIP4K2A, RNF19B, AKAP7, SERP2, FEM1C, SYT4, CDC5L, STX1A, MMRN2, ING2, NDUFAB1, PDE4D, MORC3, EIF3H, RPL32, GARIN1A, SLC24A4, C2CD5, CCN5,
PTPRG, PI4K2A, FRG2, TMEM119, CD36, CHD6, ANKRD36B, CDC42BPA, ERAP1, ASRGL1, BBX, FANCG, CPT2, NAA11, SULT1C3, CNR2, MANBAL, CUL2, USP10, ACVR1C, ATP1B1, IRX4, CSRP1, SLC16A1, AFF1,
AGTPBP1, ATL1, PSMA1, ZDHHC14, FGF1, SLC8A3, TENM1, NPY6RP, FBXO28, ANKRA2, DCD, KLF14, SAMD9, ZNF217, RABL3, SOX1, STAC, RNF144A, LYPD6B, NALF1, LIG4, GPRC5B, TMEM232, CFAP251, TRIP4,
ELFN2, ENTHD1, GRM4, CCDC88C, ASZ1, DKK1, HMG20B, STX8, NTNG1, LSM5, ATMIN, TRPM7, RUBCN, CXCR4, MSI2, PCBP3, AFM, PART1, RALGAPA1, DHCR7, NTSR2, MCOLN3, ZC3H13, ZNF608, LANCL3,
POLN, ARL4A, DUSP18, EXOC1, CABP1, ARMC9, GDAP1, DIO3, SOHLH2, ADORA3, WWP2, PIWIL2, NENF, KCNH7, MICALL2, PILRA, PNPLA7, BMP8B, RYR2, ASB1, ANKRD40, CTNNBL1, TTC17, HYDIN, H2AJ,
VPS35, TLL1, TNPO1, RFXAP, PTHLH, AIF1L, RPN2, TOP3B, DTL, CENPO, GOLGA5, NELL2, SLC39A11, SPINK2, CWC27, ZCCHC2, ISG20, CDC14A, USP7, GLT8D1, NSD1, BBS2, ZNF793, HEATR5B, NDFIP1,
ARSB, TIMM17A, ETV1, ADAM2, NEU2, YIPF5, EPSTI1, ADAMTS12, FN3K, PSTPIP2, CYP2J2, CAT, PDCL2, GDF6, YWHAEP7, HTR1E, CEACAM16, MEIS2, PRIM2, MBOAT1, PIR, IFFO2, PDCD2, TXNDC9, IFT81,
TAPBPL, TNFRSF17, COP1, IKZF2, ACO2, METTL6, PPIF, ATP4A, SPTB, SSH2, XPA, IL17A, MOB3B, CPT1A, SLC35F2, MICU1, GCH1, PRMT2, MOCS1, GSTA1, TBCA, HPSE2, SEMA5A, SGIP1, IL12B,
BBS7, PAIP2B, AHR, OR8S1, STRIP2, PRSS38, AGMO, IFT56, DNAH9, OR5B2, LY6H, KCMF1, TAOK3, SLC22A14, FASTKD2, CTDSPL2, XRN1, XPO5, PPAT, INPP4A, CNTN3, TBC1D3G, GAN, TPD52, MIR9-2HG,
ATXN7L3, USP34, ABCB9, TYW1, DISP1, ARAP2, ACAD10, CRISPLD2, TSPAN16, ZNF804A, SH3RF1, TYW1B, NANS, PHF2, THUMPD3, FAM169BP, CACNA2D2, TMPRSS15, NAV2, SPSB1, PSG3, CLSTN2, OSBPL5, DNAJB6, DEFB115,
GFRA1, SGMS2, UGT2B4, KIF1B, RDH16, OSTCP1, ERC2, SLC2A2, HDGFL1, DCUN1D2, SERGEF, CGNL1, TSPYL4, RBMS1, GPC6, NCOA2, MCM5, CACNA2D1, VCL, DGKG, STOML3, IPO13, MSMB, SDK1, SLC35F3,
MRPL3, SLC30A5, RAB11FIP4, ADAM28, CLSTN1, BBS9, HGSNAT, ACOT11, CES4A, OSBP2, PARN, MAP3K5, RASGRP3, CCDC68, CPSF1, DDX31, SUSD6, DCAF4L1, SPTLC1, SLC35A1, OR8K5, CCR4, CTSG, USH2A, UBP1,
BBC3, MICAL3, TACC2, ARNT2, PELI2, ERBB4, GRIA1, CACNB2, RESP18, ARHGAP25, KRAS, SGTA, TM7SF3, DENND5B, KCNJ6, MOB1B, MAP3K21, GRM1, JAKMIP1, SYNE2, ICOS, MDN1, HPR, ZMIZ1, GBA3,
GLI3, NUDT13, CRYZ, RALGPS2, SMARCD2, AATF, WHRN, TEX264, BMAL2, CBLN1, REG1B, STX7, CCNT2, VKORC1, SYNGR1, AMZ1, CREB5, PSMA8, ZNF510, TLE1, ZNF423, EEIG1, MAP9, HOOK3, ERICH6B,
PTPN12, NCOA3, SUN3, LRRC69, NKAIN2, VWA3A, PIGG, BCAS3, TANC1, ASIC5, SPEF2, CCND1, SOAT2, EYA4, MCOLN2, ARFGAP1, ZNF595, NDE1, KRT38, QRFPR, HS3ST1, LGALS13, PLCG2, ACYP2, FCHO2,
NOL4, NPY1R, IRX1, SLC5A4, LEO1, KCNA6, PTPRS, VWA5B1, SCG3, IGHMBP2, GJA1, PREX2, POLE4, CPSF2, LPAL2, RTN1, DGKH, TGFB2, PMFBP1, CEP170, SPRY4, SLC17A6, CASD1, FRMD5, PLPP4,
USP13, EXT2, PLAAT2, SSTR3, KITLG, NAT2, FRMD1, PMP22, DEUP1, MAP3K1, THAP6, VAT1L, USP47, CDH4, DNAAF4, ARID4B, FLII, DNAJC28, CYSLTR1, RARS1, ACKR2, TNIK, GBF1, MYO1D, NPHP3-AS1,
RPS12, BTC, CPEB4, EXO5, GGT3P, CFAP53, RAB10, PDS5A, ITPRID2, INHBC, AMBRA1, EPB41, SLC26A7, COL8A1, KSR2, OTOP2, TTLL7, STMN1, COBLL1, EVA1A, RHOBTB3, POLR2G, SLC44A5, KCNMA1, KIR2DS4,
ALX1, RBPJ, MMD, SPCS3, EIF5A2, SERF2, OSBP, GARS1, ATP13A4, SEMA3E, AUTS2, CFAP52, ASPH, RAI14, TMEM117, APPL2, ZAP70, GNE, HTRA3, DOCK7, TTC7A, FOXN3, LINC00174, AMER3, SLC12A2,
SYVN1, NBEAP1, SLC22A2, ELAVL2, NRIP3, MSL2, THOC1, MSX2, GRM8, SYN3, TADA2A, SNRNP200, PIGV, WDR49, SDHAP2, COX5A, FUT8, CGA, SRPK1, SRPRA, RELL1, NAP1L4, ARHGAP39, SIRPG, HIGD1A,
CSPP1, HOMER3, RNF121, GLS, TNKS2, USP32, NAA15, FAM114A2, ITPRIPL1, HTR1D, SLC7A5P2, SSPN, ZNF85, SREK1IP1, COL4A2, SLA2, SMYD4, KCNK12, SESTD1, FBXW10, WAPL, FSTL1, NUDT22, SMAD7, MAN1A1,
USP14, PLCL1, LIMS1, SUN5, KCNH2, OR4C45, ITGA11, SPAG9, EPN2, DOCK9, HCRTR2, KIRREL1, STAG3L4, TANC2, ARSG, CCRL2, GPT2, SH2D1B, RXFP1, UBE2O, SNX1, CBX6, MGAT5B, ZBTB20, ITGAE,
ELF1, MAP3K10, PPP2R5A, IVL, CAPN11, TBC1D23, PIAS1, ZSWIM6, PGLYRP2, OR7A17, PTPRJ, ALOX12, KLF2, FABP4, ZNF2, SRM, COL14A1, SUSD1, TBL2, OTOAP1, HNRNPU, AKNA, XKR7, XKR6, CORIN,
POLB, DPYS, TOMM7, CD33, UFM1, SEC14L1, ATP9B, ZNRF2, GYPC, ACSL4, KCTD1, BFSP2, WBP4, FAM27C, TMC1, PLLP, PHEX, GNAL, ADIPOQ, A4GNT, RAB42, LNX1, GP6, PLB1, OR52N2,
BCAT1, NCOR2, STARD13, PTPRB, SGCA, RGS7, KCNQ3, NOTCH2NLA, NCKAP5, GOPC, ACKR3, ROR1, COQ8A, BCL2L15, ZNF124, GPR75, ESYT3, HTR2A, MCUB, ACMSD, ARHGAP32, UBE2R2, LAMP1, PTPN14, SKIL,
L3MBTL4, ZNF697, MRPS27, ADARB2, IGF2BP3, KCNH1, ZNF512, RUFY4, RAB22A, KRABD3, FOXL1, KLRF1, TTYH3, NEDD9, TNKS, CCDC39, PDE5A, WWC2, CFDP1, ANTXR1, NCAPG, EPHA6, PTPN6, NDUFAF2, NKAIN3,
CECR2, TRA2B, CNTN4, CAMK1D, NSD3, TRPM1, LYZ, ANLN, TRIM44, TGDS, MED9, PRIM1, NDUFB4, MMP15, FBXO34, HERC1, TEKT3, PRKCQ, PDE1A, BRIP1, EMX2, GOLGA4, TDRD7, MBTPS2, GFRA2,
CPE, ATCAY, TMEM45A, RIMS4, BEND6, LMNTD1, CD164, ATOSB, RBM15, PAN2, SH3TC2, GALNT3, KAT6B, ATP8B4, ZNF354B, AGAP1, LRP6, KCNJ3, FAM184B, CCR3, GC, UBA6, RGS6, MGA, DARS1,
PALB2, KDM2B, NPS, OTUD7B, MAGI2, CNRIP1, VWA8, NFIX, ATP10A, RBM46, GIMAP7, FAM131B, PARP16, MOXD1, SPIN2A, UNC93A, PGM5, VPS13C, STT3B, CDH10, CASR, FARSB, MAP3K14, EPHX3, SLC20A2,
OCA2, OR1L4, YES1, KDM5A, MEF2B, CARD11, F2R, ZFYVE1, INTS6, IRF1, SRP14P1, DEPTOR, GAS2L3, ZBTB21, FH, DISC1, PCMT1, COL28A1, SKAP2, TRHR, SNX25, AGAP6, DISP3, PRTG, DUSP1,
CASK, SH3BGR, PRKN, RMST, NTN4, PDCD6, FZD3, ADIPOR2, NLRC5, YTHDF1, FOXN2, SERPINI1, NCAPG2, AIG1, CDKAL1, PKP4, TMEM183A, UNC5B, MED8, CD82, ATG5, INVS, KSR1, LRRTM4, IL24,
RNF146, RFPL4B, EXOC5, ZFAND5, NOX5, GAD1, RBBP8, PLCB4, FLRT2, RELCH, MED12L, GSPT1, MRPS33, PLEKHG1, STK4, DLC1, DLGAP1, PKP2, BAZ2B, KPNA2, FYB1, METTL16, ANXA4, CA10, COPB2,
ATAD1, MNAT1, PDILT, ALDH1L2, ADAMTS2, ARHGAP27, KCNA10, RAB40B, CYP2C9, RFTN1, TSPAN12, SGCZ, SNX29, RAB3IL1, ARF3, ARHGEF11, CNGB1, SLAMF7, RPRD1B, COTL1, PPFIBP1, SLC1A2, PADI1, PLEKHA7, EIF2A,
INO80E, TF, LAMA4, CERT1, ARHGAP44, HMGCLL1, OTULINL, FASTKD1, PHKB, SPATA17, ACAP2, CPM, KNG1, ATP6V0A1, KCNJ2, PPP2R5C, PLPPR4, GPR37, PRKCH, KCNIP1, HIF3A, LCOR, SLC6A19, DYM, NIM1K,
SLCO1B1, PCSK5, FOXK2, ECM2, PTPRR, MRTFA, GPBP1, CNDP2, ZNF518B, DMPK, ARHGAP17, FBXO16, PLCL2, TTLL11, SAP30L, AGXT2, KHDRBS1, DEGS2, EPS15L1, CADPS, AGL, LRFN2, SLC16A9, TNFSF15, NRXN1,
PARP11, ACOX3, CRYBB1, ACTR8, UNCX, IL1R1, SIX1, YBX1, ALX4, CPLX1, STAU2, CCDC40, PIP5K1B, TCF20, DMBX1, PTPRT, MAT1A, EML5, LMO2, DEFB109B, RND2, SIGLEC14, OR2G6, KLF12, RNF138,
SLC30A10, RAP1B, PLA2G7, MREG, KIRREL3, RORB, FAM13C, PPP2R5E, CSMD2, EYA2, JAZF1, RIMKLA, LPP, UNC5C, CAMTA1, ZBTB7C, CCBE1, RSRC1, ST3GAL6, IL4R, YWHAE, COLEC11, ATRNL1, SLC25A13, FMNL2,
ADD3, CCDC80, OR2T2, ZMAT4, SEC61A1, ABCB5, SPA17, RBM27, ZNF91, IL1RAPL2, STX18, SLC25A23, ZNF143, GOLGA8DP, POTEE, SPNS3, AKR1C8, CYP20A1, RIMS3, GDA, SNX16, HEMK1, PRKCG, ALDH2, CFAP100,
TMEM132D, MAEA, B4GALT6, PRSS1, IKBKE, MET, MRPS30, SH2D3C, SH3BP4, UNC45B, KLHL2, MAST4, GRIP1, KIAA1217, WSB2, HCLS1, ZNF77, NRIP1, TM4SF20, ZNF320, SCRN1, GABBR2, SNN, MRPS17, TJP1,
PHLPP2, LYRM1, RILPL1, ARID1A, VTCN1, PYY, IQCK, CHRM5, MAN2B2, TMED9, FANK1, RAD50, COL6A3, FLG2, ZNF165, AK3, KIF3A, LARP4B, CCNB2, ELMO1, TBC1D12, NR2F1-AS1, SLC9A8, ABHD13, TMEM144,
DHX30, FBXL7, AOX1, CASC2, SPTAN1, HSD17B11, TUSC3, TPK1, LTV1, SMPDL3A, MZF1, PSG2, NKTR, TSSK3, CALU, ZNF804B, CCSER1, C2, LYPD3, SLC7A11, MSMO1, TMEM38B, OR52D1, LRIG1, KLF13,
MYO9B, LPA, SUN1, EPM2A, E2F7, E2F3, SIM1, TNIP1, MMP19, KAZN, UGT2B10, VSTM2L, WDR7, FGGY, GPD1L, FAM193B, AQP7P1, KIF3C, CBLC, SIGLEC6, ANKRD17, PTBP3, H19, NLRP12, LRFN1,
MICAL2, SPPL2A, TMEM138, INPP5A, COL13A1, CEP72, TFB1M, PPEF2, PCNX1, NBEA, TGIF1, NKD1, SNAP23, ARHGAP36, BTRC, ENDOD1, CFAP74, EXOC6B, SLC4A10, CSN2, CA8, MST1R, ZNF732, RANBP10, KCNAB1,
SV2B, CCDC191, EGFL6, GTF3C3, CTSV, GK5, FAM178B, TMEM105, MAML2, FANCC, HMHB1, PPP2R1A, KCNK13, SFN, AVEN, EPHA2, RCSD1, CCDC88B, MBNL2, KDM8, ADAMTS16, OR2A5, RAD51, KLHL5, RAD23B,
GALNT17, MAG, COPZ1, CACNA2D3, ATP11B, FAM89A, FHIP1A, RAD51B, SELENOT, LLGL2, RHBDD2, ANKRD34C, GRM6, PRKCE, INPP5D, ARID4A, FHL2, CCL20, ITK, IL1RAPL1, USP25, PPP1R16B, ADGRD1, CNTNAP2, ENOX1,
PGBD5, OSTN, CDH18, ARHGEF18, ERCC5, RTTN, BMPR2, PITPNM2, NBEAL1, BTF3L4, GTF2E1, NCK2, ABI3BP, OXR1, STK39, R3HDM1, TMEM154, CUEDC1, SLC10A7, PNLIPRP3, SMAD1, MYLK, SCAP, CEP43, CDH9,
TNPO3, SH3RF3, TTC28, VPS41, SLC3A1, SEC24D, ARHGAP26, GLYATL1, VTI1A, STK10, MTCL1, SIAH3, PCDH7, GABRG3, PDZRN3, POLR2B, ZC3H7B, RRP15, SSBP2, FER1L6, SPATA6, FBXL14, AARS1, PCNX2, SLC2A12,
LRBA, AHRR, RND3, CPPED1, EPS15, LYST, ADAM18, BATF2, SRSF4, AK5, TEX2, AP3B1, NELFA, PCP4, DROSHA, HIPK2, TASP1, CACNA1B, DDO, CCDC146, GOT2, PUM3, ZNF440, AKAP9, UBAC2,
CYB5B, GOLT1B, MED30, HLA-DRA, RSPRY1, RAB23, ZNF600, NXN, EZH2, ZNF287, RMDN2, ATL2, DSE, ANO10, NBAS, SYT6, FAM156B, PRSS54, LMO7, ABCA13, FSTL4, ANKRD55, RGS22, FRG2C, DLG1,
NR3C1, TMEM202, ELOVL7, ALKBH6, ATF7IP, PUS7, SALL3, BCL11A, OXNAD1, KIAA0319L, TMEM39B, ANO5, HERC4, ERG, CHP1, POFUT1, FGD4, ZBTB26, CR1, CMTR2, CEP78, SLC25A46, PLEKHM3, WDR70, COL4A1,
ETS2, H3-3A, BCO1, KCNIP4, DAW1, CD86, NFAT5, IGF2R, ULK4, DOCK8, WASH2P, GRIA2, TPST1, EIF2AK1, NRF1, CDH2, SCHIP1, TBX4, LIPC, FKBP6, COL6A5, SIX6, RAD54L2, POLG2, SLAIN2,
CDAN1, SEZ6L, C1QB, ACOXL, LIN9, TMTC1, MTMR9, BMPR1A, PSG8, HHAT, CORO2B, SLC15A4, PFAS, TNS3, GPHB5, ZNF587, PLS1, GAS2L2, DAPK1, SPAG16, YIPF7, RASSF8, TGFA, ACSL1, OR5K1,
WASF2, VPS8, ZC3H11A, ANGEL2, WDR97, RPSA2, PRAMEF20, HLTF, ARHGAP35, S100Z, BEX4, PABPC1P2, MAP1A, RBP4, B3GALT1, LINC03122, OR2AG2, PTP4A2, RPF2, OR8U8, PLEKHA1, LRCH1, SYNPR, CRH, CDK19,
SLC33A1, PRAC1, CD9, SPRY2, LHFPL6, ADGRA3, DYRK2, TENT2, YPEL2, FBXO25, PDIA5, OPA1, OR2Y1, UBQLNL, SPTLC2, RBMS3, BEST1, NAA16, AP2B1, EFCAB7, INTS9, SLC48A1, FRMPD1, LDB2, EREG,
CPZ, AASS, BACH2, LY86, KCTD19, NPHP1, STRBP, ADGRB3, ABTB2, TBC1D1, ZC3H8, ATP8A1, DLGAP2, CKAP5, SVIL, SV2C, RNMT, PTPN5, NTRK3, ASAP3, TBC1D19, CD69, SLC24A5, IL27, PRR11,
PIKFYVE, ASB4, CDK9, TSPYL5, CBFA2T3, LRP8, PPARGC1A, KCNQ1OT1, CCL26, ECPAS, ZC3H12C, MSRA, CAMKK1, MAPKAP1, GLYATL2, RAD18, CUX2, ABCA12, ST8SIA5, TMEM132C, RHBDL3, SEL1L, STRA8, DUSP8, NFIC,
SLC35B4, PRF1, EIF2B4, MAP3K13, BARHL2, ENTREP1, PPCS, DAAM1, PACRG, MSRB3, PEPD, ERRFI1, ZDBF2, ANKS6, DHX57, IRF2, GRM3, SERINC5, DNAH11, PRMT3, RUNX3, PLEKHG4B, ACTR3B, LRRTM3, ZFR,
ARFGEF3, NHSL3, CYP4F11, ARB2A, SPEG, SLC9A9, DEFB114, TMEFF2, NELL1, RYK, ILDR1, CDH13, PHF20, SGSM2, ADAMTS6, SDC3, TXNRD1, SHANK2, EIF2AK4, FAM66C, STYX, DIRAS2, SLCO1A2, SNRNP40, GPBP1L1,
INTS1, RCOR1, TMEM106A, MYLK3, SLC61A1, FBXO4, MBNL1, RAB37, EPHA3, NUDCD1, RASGRF2, ABCA15P, HHIP, CCNA1, TTC23, IGFBP5, CHST11, MMP16, MYOF, MTMR3, MAPK8, PRELID3B, NUP214, VPS13B, XPO1,
PPP1R3A, CTBP2, CMBL, SIRT4, NUDT7, BICC1, NETO2, LMTK2, E2F1, PLCXD3, N4BP2, FHL5, SPINK8, ACTA1, PHACTR1, CDK12, SYT14, TAF3, MAL2, EXTL3, OR2T10, CHIT1, SLIT3, LCMT1, PLPPR5,
SCLT1, ZNF347, INO80D, HEATR4, TEAD1, EPHA10, PID1, HMMR, FBXW7, DUXA, RNF130, RBFOX3, OR2W5, LPCAT3, GREB1L, GCLC, ABLIM1, MPP7, GUCA2B, RARS2, DNAJC1, PAG1, LINC01000, AMPH, TM2D1,
HK1, THSD4, SLC25A24, CAPRIN2, DCAF1, SPATA3, SYT12, MAGI3, MRPS16, CUL4A, DACH1, ST6GALNAC5, MKLN1, FA2H, NDUFS4, REV3L, APOB, EPHB1, PRCC, DHX32, PMPCA, ITGB4, COX7A2L, CLCN6, GABRB1,
SLC25A12, CFAP44, STC2, BEST3, CDC23, CEP97, DPPA4, ARNT, STAB2, PSPC1, CDH22, ROBO1, DPYD, CCNQP1, IQGAP2, GFRAL, DAP, FAN1, SPINK7, P3H2, HSBP1, MGP, SETBP1, TNNI3K, WASHC2A,
HMGN5, GABRA4, DTNB, POU6F2, SLC4A1AP, FERD3L, KLK7, GALNT10, PDZRN4, TSPAN8, ETV5, NUP160, LARGE1, ITGA6, OR1E1, TACSTD2, ZNF208, PM20D1, JDP2, SENP5, IL15RA, TNFAIP2, LCT, TTC13, EFCAB6,
REEP5, ANKRD44, ZNF624, GRK3, WSCD2, PRSS45P, RNLS, FRG1BP, GDPD1, COQ10B, PKNOX2, EXD3, SND1, GH2, NFKBIA, POM121, IL36R, PECAM1, FAM135B, SUDS3, EHMT1, ZNF10, ELP4, ZBTB8B, RNPC3,
RXYLT1, GRK7, FSD1L, DDX11, CSRP3, RBM19, NRG3, AFAP1, WASHC1, KDM4B, STK24, FEM1A, ZNF778, LAT, BEND4, ARMC1, MCCC2, EP400, IGF1, BRINP1, PDHX, DNHD1, RPS6KC1, ZFP42, MTUS2,
RPL39L, CHST2, NRP2, GATB, ZNF846, DGCR6, VPS18, PFDN5, TAC4, FOXG1, SGMS1, SMARCA2, TYR, CACNA1I, PI3, CHMP3, SLC12A7, KANK1, PDZD2, FHIT, A2ML1, SLC18A2, TMEM87A, SIK1, ADAM29,
ABLIM2, CD58, TUBB7P, MAPRE2, CERS6, FAM27E5, WFIKKN2, CARF, LCN1, MAPK4, LCP1, FAM41C, ROPN1, DCAF5, IER3, DCAF13, WTIP, ZNF236, TDRD9, UNC13C, FAM13A, STXBP6, RGS5, SLCO3A1, CCDC144BP,
NELFB, EFEMP1, LHX6, ATP6V0B, LINC00905, PCDH15, NOSIP, DUSP10, OVCH1, HDAC9, SP100, SLC8A1, TSLIG3B, PPP1R9A, TNFRSF10D, SLCO2A1, HFM1, GATAD2A, LIMCH1, PDE10A, ING3, LCN2, FAT3, ICA1L, MCTP1,
DPP6, ZBTB10, SMURF2, VANGL1, SLC22A9, PRSS12, DMD, SYT13, HSP90AB2P, CDC27, CACNB4, TM4SF5, ANKS1B, SNTA1, C6, DMRTA2, DCAKD, MAPK6, KLF17, HLA-F, GLIS3, EXOSC10, KCNK1, RFLNB, SLC4A3,
BMP7, ARID2, CCDC125, NHLH2, PTPRU, GPR78, ZNF555, WLS, PDXDC2P, GABRB2, TBC1D9, EPB41L2, TBX5, SLC35C1, VEGFC, ZCWPW2, IPO11, FIBIN, CES1, OTUD7A, SLC2A1, ZSCAN2, HAP1, MDGA2, NRTN,
TNFRSF14, TRDN, CDK5RAP2, STMN2, BTNL9, NEMP1, PRKAR2A, DET1, PLCB1, OR9A4, RLN2, TMTC2, NEK1, MAP10, TMEM17, TEKT4, ADAR, SUGT1P1, CAND1, AP1M1, PPP1CC, LRP1B, DCSTAMP, SOCS2, SENP7,
HEATR5A, VRK1, CMTM6, MUC2, MAP3K20, ZDHHC6, DNAH14, ZNF704, OR5F1, DIRC3, PDLIM4, FSTL5, ADGRV1, SLC41A2, STC1, ADGRL2, SPG7, UBE2V1, MYH11, IRF8, ONECUT3, GYG1, RNASET2, CNOT10, FGFBP1,
RNF38, NUDT16, EXOC6, BLOC1S6, NLN, MSTN, TNRC6B, WNT5B, NR4A3, CYP2C19, DGKE, KLHL23, SLC40A1, GABRR2, DSC2, CTNND2, DENND1B, ZFYVE27, ACOX2, SORCS1, FBXW9, RAD54B, SUB1, TEKT5, VCAN,
UQCRQ, EPB41L3, ZNF229, SLC1A7, SMURF1, NAV1, METTL15, ACACB, MEIS1, SHC2, ITGB3, TGFBR2, TMEM41B, VAPA, BMPR1B, MYOM1, KCNU1, DCAF4, CRACR2A, ZNF483, APC, MRPS28, NALCN, RHOJ, ANKAR,
SYK, LINC00029, BAHCC1, KIF15, INO80, PLCXD2, STK32B, LAMA1, SSPOP, FAM149A, FNIP1, EPB41L4A, CDH5, GPATCH2, OXSM, SGK2, TBX3, MRGPRX1, QTMAN, EFCAB8, KLF7, ARID5B, PDIA4, FRMPD4, OPTC,
GIMAP4, VSIG1, TBC1D4, UST, TIPE1, PRKCB, MRPL36, TMEM169, KIF21B, CRTAP, FBXL17, SMYD1, SP3, B4GALT5, PIK3C2G, EHBP1, MYO10, OPHN1, CPXM2, CBFA2T2, PDAP1, SCN10A, CNTN5, EVC2, CCDC59,
TMCO4, IGFN1, ZNF428, SLC25A37, ANK3, MROH2B, KIF21A, NPLOC4, CWH43, SOX6, RASA2, AURKB, SLC37A3, PGAP1, TRIO, RARRES1, ARHGEF19, FRS2, EFNA5, HSDL2, ZFPM2, TP53INP1, YBX3, ENPP6, ROBO2,
GRID1, ASXL1, SPTBN1, CEPT1, ST7, ALPL, HNF4A, FARP1, SNTN, CNDP1, UBE2H, CALM1, CAMSAP2, FGF18, NLRP2, NFKBIZ, MYL10, PDCD5, ZNF716, EXD2, PRKDC, PLAAT3, DNAI3, ZNF542P, SCPEP1,
POTEH, KMT2C, NPAS3, TRIM27, SLC44A1, PPP4R4, TAOK1, DNMT1, SRRM4, SEMA4F, CSMD1, NDN, SNTG1, CDC25C, CEP57, PITPNM3, CD274, LSM8, ANKRD6, GCN1, COLEC12, MAP4, GADD45A, VPS13D, PRR15,
SRD5A3, CXXC1, ZFP2, PARM1, EIF3L, NIBAN2, WNK1, ABHD17A, RAB38, EGFR, GALNT13, KCNMB2, LYPD6, TMEM196, PPFIA1, HIBADH, TNFRSF9, NAALADL2, ESYT1, TAF6L, IGSF1, HYAL4, DAB2IP, SH3GLB1, CLIP2,
LRRK1, GNAI1, CHD7, FIGN, NIFK, DNAH7, FAM174B, GPHN, THSD7A, BRD1, TSEN2, DCTN6, CORO2A, CDK6, PAX5, NPSR1, SNX9, ARHGAP19, WBP1, SNORD114-23, ERCC6, CLPTM1, AMMECR1L, ITSN2, TRIM16,
HNRNPUL1, EYA1, ERO1B, FAM81B, ARIH2, CRISP1, THUMPD2, CASP8, SCGB1C1, TSHZ2, DLX4, MYPOP, SUCLG1, ZRANB3, IFT22, ABCB4, HEG1, RRH, CXCL12, ZNF875, PSMB1, WWC1, PLA2G10, NACA2, CIITA,
CSN1S2AP, CBX4, CAV3, DNAH12, LHFPL3, PPIP5K2, RRP12, MYH13, AHCY, CNTN6, NIF3L1, SLC30A4, AMZ2P1, MAST1, KLHL3, SNW1, ABCA11P, DGKB, DPP8, TCF7L2, KCNQ4, DDAH1, PPP2R2A, SCN8A, EZR,
NF1, KCNQ1, MANBA, COPS7B, PDPR, DPH5, RAPGEF5, ANKRD33, COL1A2, NXPE4, ZBTB38, RBPMS, HSPA4L, DUSP16, PIGK, CENPF, GCNT4, ABCA17P, ACSL3, GPR180, REG3A, LGMN, POMZP3, IL7R, EMC1,
URB1, PPBPP2, TLX1, NAT1, DAB1, CADPS2, RPTOR, COG4, SATB2, MBTD1, MUC20, UNC13D, ADAMTS19, COL27A1, ABHD5, MTIF3, SPRY1, LTBP1, RPL32P3, TLX3, SARAF, JAG2, PRDM6, SYF2, KPNA4,
ZNF536, MYADM, CNTLN, SCFD1, CLTB, NRXN3, ZNF565, TSHR, IQSEC1, GLRA3, FCF1, SETD3, HDAC4, ATP5MC2, ALK, PACC1, YTHDC2, PROS1, SLC35F1, SNU13, ARHGEF28, ALG5, MAP3K9, JAKMIP2, CD163L1,
TMEM156, MSX1, NLGN1, CYP2R1, CD276, CD200R1, CDK17, FCER2, FAM169A, MMP28, AKR1E2, BPTF, ABCA5, LRRC1, CDK13, ORC3, COPG2, TOX, AOAH, GNS, FAM131C, HS3ST4, ZDHHC18, PBX3, AP2A2,
KCNE1, SLITRK2, GOLGB1, NCS1, WASL, SIPA1L1, SYPL1, GLG1, NUP107, HOXC10, METTL21A, SACK1D, TMEFF1, IRS1, ZNF786, SLC24A2, TMPRSS11D, IMPDH1, SRRM2, SYNC, SLC29A1, MCPH1, TIMP2, TAF1C, PLPPR1,
FGD5, YBX2, ADAMTS3, SHROOM2, DSC3, LEPR, WNT7A, TCF3, CTDSP1, RRAS2, ACVR1B, CHAF1A, RABL2A, DRC11, DIS3L2, B3GNT7, DUSP5, HLA-DMB, SCARA5, ZSCAN29, MCTP2, ITCH, PPP2R3A, C7, ESRP1,
CD163, IQCB1, RALYL, NMUR2, CFTR, NR6A1, FBN1, CROCC, SNX30, MSN, WIPI2, PARG, HTR1F, PSAT1, GRK5, GDF2, ST3GAL1, PFKFB4, PDGFC, AKAP12, RGL1, CELF2, FN1, HSP90B1, DNAJB4,
ZNF296, OR52N4, EGLN1, MGMT, F13B, RNF157, GSG1L, AFP, ARHGAP21, EIPR1, TMPRSS12, VDR, LRRC7, PRKCA, FAU, AP5M1, USP50, LRRC55, FBXL13, OR1B1, ZIC5, SEC22A, ATP6V0D1, TGFB1, RAPGEF1,
ARMC2, TRIM37, AP1B1, GPI, BAG4, DOCK3, ITGA9, DNAJC19, COPA, BRD10, AR, ARHGAP15, SAMD7, STAG1, RSBN1L, TMEM181, RPL6, APLF, DSC1, CADM2, ZCCHC7, OSBPL3, EFHD1, PCDH9, TRIM61,
KALRN, RAB4A, TAFA5, ROCK1, CLK4, NETO1, CDH1, OR10G3, KHDRBS3, ZSWIM2, TBC1D22A, PSMD14, RAB31, PIPSL, NBR1, CPAMD8, PATL1, EPHA7, MTR, C1QTNF7, SLC38A10, BST2, KRTAP9-9, EDNRB, GRPEL1,
SPIDR, MACC1, CMC1, TMPRSS11A, DICER1, GRIN2A, ANKHD1, SBNO2, CTNNA2, TMEM121, SPAM1, PCSK1, TIAM1, BMPER, RPH3AL, HIF1A, RIT2, OR51T1, ANKRD26P1, PREX1, CCDC110, ADAM30, ADAMDEC1, MDH1, SIGLEC8,
KCNT2, SLC16A2, BOC, GALP, CSNK1A1, GPD2, NUP205, SCTR, GMPS, MCF2L2, KLHL32, USP24, FRK, RFC4, CNBP, ZEB2, IGF2, KDELR1, RAB7A, CSGALNACT1, ANO3, RPGR, PIK3CB, PRL, PTPRN2,
UCHL3, PDE11A, PTAFR, PARP8, CACNA1A, RGS7BP, CYP27C1, NOTCH1, GALM, USP29, ANKRD34B, ZFP64, HS3ST3A1, APOC1, HPCAL1, MAP1LC3B2, NLRP11, SYNE1, ATXN3, NFASC, PHACTR3, BASP1, FHAD1, SUCLA2, RAP1GAP2,
ALDH1A1, TRPC5, LYZL4, SUPT20H, TBC1D5, ARID1B, NIPBL, CERKL, RUNX2, CACNA1C, SMYD3, PLEKHH2, RAMP1, PDGFD, PROKR2, CNGB3, PDE8B, PPIA, HIRA, VPS54, PRKAG2, ZNF14, WDR25, CDCA4, KIF26B,
KIF19, SPATA16, MITF, SPIRE1, FBRSL1, UBE2E3, MSL1, RPS6KA3, RERE, NOX1, IGSF5, NFIL3, EPG5, FBRS, SYT9, PHTF2, AQR, BUB1, ST8SIA4, RPS21, ITPRID1, MLLT1, RYR3, TVP23A, PHACTR4,
AFTPH, DRGX, FAM107B, GAPVD1, AP1S3, PXDNL, SCARA3, NARS2, CAMK2D, PPARA, FAM78B, ZDHHC11, SUZ12, KCNK18, SERPINA12, NUP93, TNS1, PPP1R12B, TNFRSF8, TLR5, IRF2BP2, GGCT, PIGR, COL24A1, CDC42EP4,
RNGTT, FAR2, SPTY2D1, GPR141, ILF3, ZNF221, GCOM1, OR5I1, SPATA1, SRI, ARHGEF3, PSTPIP1, AGBL4, PAIP2, LRRC37A, ATP2B4, SLCO5A1, ACOT12, ARHGAP42, NEK11, TACC1, BCYRN1, PCGF5, ZNF507, ARL15,
HELQ, DCTD, OGFR, GPATCH8, TRPM3, USP6NL, ST6GALNAC3, HORMAD2, ELANE, LMX1B, CHFR, PLPP1, SYT10, GNB2, SLC2A13, PROCR, WDR20, ATP23, FAM186A, HELT, EPM2AIP1, MKRN3, COG3, OPRK1, GPR155,
COL4A4, SLC47A1, ANKRD45, TAS2R40, DCC, SAMD4A, DCUN1D3, MSH2, ZNF782, TRIM47, SLC41A1, DES, EGR3, PPM1H, SNX24, ACSM4, CCL5, INF2, CEP170P1, PSD3, COMMD1, XKR4, GPM6A, SRP9, HCN1,
NBPF22P, TBC1D17, FLOT2, ASXL2, SCEL, MRAP, CELF5, SH3D19, IGF1R, RHAG, ANXA5, TTN, FAM117B, CD96, SMAD5-AS1, CWC22, DOK5, ABCC1, TTBK2, EIF4G3, FBN2, MDFIC, LRP2, DEFB123, GALNTL5,
TEX101, GLIS1, DDX47, KLHL7, FUT9, DIP2A, CDH26, STXBP5L, EXOC4, HSPB3, NMNAT2, RIN3, REV1, THEMIS, PPP2R2B, DOCK1, MATN3, COPB1, RIMS1, PRR5L, ABCC6, DMRT1, TPP2, ADGRE4P, OSR1,
HERPUD2, CCDC63, SHMT1, PHF14, NLRP5, ZMYM1, TRPM8, GPR149, LAPTM4B, PACSIN2, CDC25A, ANKRD46, SUPT3H, ADSS2, AKT3, FRG1, COX7B2, OR2A25, P2RY14, RNF217-AS1, PEF1, EIF5B, ASAH2, HS6ST3, SPHKAP,
ASCC3, MOCS2, PRKG1, FBXO38, CARMIL1, ZWINT, GRIK1, CYLD, CHL1, CCDC60, HTN3, SOCS1, DEAF1, BLNK, OR9Q1, PEX5, IRAK1BP1, OPRL1, MIA, POTEB, UNC13A, SLC2A9, ABL1, CCL8, MTUS1,
MTG2, WWOX, AQP6, PMF1, PTGIS, PDIA6, SYNRG, REG4, HBEGF, MED13, HIBCH, PIF1, PCCA, PGM1, SOX14, MUC13, PAM, EPB41L5, MYO5C, GALNT9, SLMAP, CNTNAP5, GRM7, TOPBP1, RBKS,
SNRPE, HNMT, ARHGEF37, ZNF106, CHSY3, FBXW8, NEUROD6, HEMGN, GFI1B, OSBPL10, RASGEF1A, EMX1, CSNK1G1, CRYGB, PPP1R1C, NAXD, PER2, GGT8P, RCAN2, FMOD, CCDC88A, RP9P, FOXP1, ZNF254, SLC8A2,
OR1I1, CLIC5, MAP2, FAM107A, TBL1XR1, ST3GAL2, CTR9, MND1, RTL4, NFYC, SGK1, PLAAT1, SLC1A6, OR5T3, CDHR3, PPME1, SERPINI2, MYT1L, SLC25A40, ANKLE2, ERAP2, L3MBTL3, GPR158, MYH14, TFDP2,
LAIR2, CACHD1, ARHGEF4, ARHGAP28, LRRN1, GVINP1, ACER2, ZNF112, ARHGEF7, SAMHD1, IL31RA, LSAMP, ADAM22, ADCY5, MOGAT1, PTPRE, LAMC3, MRPL45, SMAP2, CLECL1, SORCS3, STX16, ALMS1, CCR7, ERC1,
GBE1, SLC2A10, NDST4, HMOX2, EPHA5, PHKG1, PDE6H, RBBP6, KBTBD12, MEMO1, LOXHD1, DST, ADGRG1, ZNF33A, OAT, IHO1, TTC8, PDE3B, ZFPM1, PPP2R2C, SEC61A2, LRPPRC, WDR74, MLH1, SSH1,
ATP8A2, ZMIZ2, ADCY2, LRRC10, ZBBX, CABLES1, ANAPC13, KIAA0232, RELN, AMIGO2, KIF20B, SAMD3, EIF4E2, NEGR1, POR, GLDC, MYCBPAP, ETFDH, NRG1, ZMYM4, WEE2, FST, VWF, SNAP91, OLIG2,
EIF3M, ARPC1A, SLC35E3, IMMP2L, MAGEA5P, TMEM200C, NR2F2, SORBS1, FAM20A, GTSF1L, IL17RD, ABHD17B, FXYD4, MYO3B, AZGP1, BAGE, NR3C2, TMOD3, UBR5, TBC1D8, CHD9, UBAP2, BDKRB2, ANXA2, CRYZL1,
ZNF385D, MRGPRX2, MOB2, LATS1, SWAP70, NSMCE2, RNF24, STAT6, AIDA, DCHS2, KLF5, NBPF1, RAD17, GJC1, RPA1, MIB1, SEC62, GHR, VAV1, TAF2, OR10P1, IRX5, CCDC149, NARS1, RAB3C,
SFMBT2, VEPH1, CDHR2, SIRPA, KIR3DP1, MYSM1, SATB1, CTTN, BCL7C, RAB19, FGF14, CERCAM, TRHDE, CRIM1, MARK3, H1-7, MYO7A, NIPAL3, NDEL1, DIRC1, MYCBP, IQCF1, ITGA1, NMS, LCTL,
LYSMD3, UGGT2, SP9, GRIK3, CNBD1, SNTG2, GRAMD1A, RABGAP1, SLC25A42, SULF1, FAF1, SFMBT1, MRTFB, NRCAM, TAFA1, TMX1, GNAS, SLC12A5, IL16, SMC4, DRC7, FURIN, SCNN1G, NNT, ZNF438,
BICD1, ANKRD11, JRK, EVI5, PKHD1, HHIPL2, RNF135, PODXL, ST6GALNAC2, CIAO2A, ZNF841, WDR26, OTOP3, UBN2, TIPE3, RAF1, GNG12, COMMD7, COXFA4, SHANK3, ZNF180, ECT2, MYH1, KCTD16, AFF2,
DEFB108B, RFX7, SEZ6, ANKRD1, CHCHD6, HYKK, ANKIB1, PALM2AKAP2, NT5C1A, NWD2, HCN4, ENTREP2, ZNF397, SKAP1, FUBP3, GNA13, HECW2, CDK14, ATAD2, BABAM2, SNORD123, ALB, SLC22A3, ASAH2B, RNF180,
LYPLAL1, CDC73, RASA1, ESR1, CACNG4, SCAPER, PCCB, MRM1, ERCC1, ZHX3, GNB5, SLC46A3, SOX11, TENT5C, MVB12B, XDH, BIVM, OR12D2, MUC17, PRPSAP2, SIGLEC5, KIAA1755, FBXO10, GCC1, PIGT,
BBOX1, LRP4, LRRC4C, SRBD1, OR13C8, FAM110B, LHX1, ROR2, ASTN2, HOMER1, DUSP29, ANKRD30BL, ZNF239, HTT, REST, SFI1, TBX22, RIMBP2, NSL1, DERA, CTNNA3, MAGI1, NR4A2, DPP10, PRKAR1B,
SLC38A9, PDE3A, PKHD1L1, ITPR1, CCDC148, AHSP, MERTK, TNFSF4, ZNF365, ALDH4A1, CSMD3, DSCR4, OR13C4, TMEM270, NR2C1, EBF1, FRMD3, MIX23, TSPAN9, ETV6, KLHL21, CCDC126, ZNF318, POLR2A, PPIL3,
ABCC12, ZNF860, ADH6, SET, WIPF3, GLCE, CCDC91, HAUS2, KDM4C, TNFSF11, CCNK, E2F6, SLC2A14, CCDC69, PLXNA2, MICAL1, ZC3H12A, GPSM2, PTENP1, ANXA2P3, ACSBG2, WDR33, CPNE2, CYB5A, PPP4R3B,
ZBTB32, ZZEF1, MOAP1, SLC24A3, CALN1, DDX60L, SAE1, STARD6, OR6B3, SBF2, CDC20B, IL17RC, OSBPL6, HCFC2, NEDD4, SECISBP2, OR3A3, CCNL2, PIK3C2A, SNORD114-31, DOCK5, CCDC112, PPP1R2B, TAS2R1, ADAD1,
AOC1, NLK, ALG8, PLXDC1, MEGF9, SLC27A6, GRIA3, HOXC13, HSD17B12, CACNA1D, USP15, KIAA1958, XTBD1, FCHSD2, BATF, SCN2A, ACTL6A, LINC-PINT, GRB7, SALL4, OR6F1, SORCS2, SLC22A8, ESRRG, MAGEB18,
SESN1, NUP37, MAN2B1, LHPP, RAPGEF2, C8B, FGFR4, NAF1, XAF1, NUP155, WNT5A, PLXNA4, INTS7, MYO1A, CAPSL, PPP3CC, FHOD3, TLK1, SDHAP1, ZNF496, CHRNA5, STXBP4, TENM2, DRD5, KDM1A,
SVEP1, PSMC1, HERC2, RP9, SH2D4A, SGCD, CUX1, ERCC4, CPEB1, TTC9C, AFF3, TRIML2, ZNF835, TFCP2L1, PTK2, EBF3, GABRA2, PTGER3, NXPE1, TNFAIP8, LPO, ARHGAP8, SCMH1, ZNF561, POLR2J4,
VWC2, TUBB3, ADAMTS18, ATXN2, TGFBR3, SLC47A2, TIAM2, GABRA6, VPS33B, BCAR1, DNAJC25, EHF, DRAM2, IMMP1L, AKR1D1, SIDT1, NASP, PPM1B, CFAP70, FER, NCAM2, ASIC2, ACVR1, CASP2, TANK,
FOXB2, RBM6, ZBTB4, CYP2A6, INSC, NSRP1, GALNTL6, SFTA1P, CCSER2, EYA3, OR2L13, ZNF90, DACT1, SCFD2, ZNF618, LAMA2, TMED10, DYNC2H1, MARCO, THSD7B, DCDC2, LRTM2, GSDME, MTFR1L, RMI1,
ARL8B, ADGRF4, ADRA2A, CRYBG3, DYNC1I1, MYO7B, TTC1, INO80C, SYCP1, TOP1, GRAMD2B, ACOT13, SGO1, WDR47, HRH4, AFG1L, IMPG2, SBDS, CCDC6, PCMTD1, GJD2, SNAP25, GPC5, KDM7A, XPNPEP1,
INPP4B, MCC, RPGRIP1L, FABP5, LMO1, BAIAP2, NBPF20, NEK7, CTPS1, TAF4, RNF169, KLHL1, EPHA4, SHPRH, AGBL1, PATJ, STK33, LGALS4, MAMDC2, BAZ1B, CLOCK, SNAPC1, OTOF, KAT6A, STON2,
MCCC1, STX17, NOTCH2, CMTM8, KIAA0087, AP2S1, ERMN, CIBAR1, HSPA4, KCNA1, TLK2, NGF, UQCC1, EMC8, ARFGEF2, KANSL1, FOXN4, GLRB, LAMA3, LCORL, BCL7A, TSLIG3A, AHCTF1, VAX1, PBRM1,
GHRHR, GEMIN8, CELF4, TANGO6, SLC25A27, SON, FSIP1, GRXCR2, ZFYVE28, CR2, NEBL, PLEKHA5, OBP2A, MIXL1, SECISBP2L, INPP5F, EPHB3, SLC25A32, C1D, CPVL, UIMC1, ANKH, SNX14, OBI1, TLE4,
CLMP, CTIF, ARHGAP6, RNF13, TBXAS1, ZW10, PAPSS2, NOP14, LRP12, KLHL31, PCAT4, SUSD5, SEM1, DCLK1, CTH, ZNF503, PCBD2, RAI1, DTNA, CPA6, IGSF21, IPMK, ADM, OR5B12, CLEC4E,
PTPRM, ADAMTS14, IRS2, MYO3A, RYBP, NT5M, OR4X1, PRPF6, RBM47, GMEB2, TENM4, TET1, COBL, PDE1C, ANG, OR4C12

Experiment (factor, PMID, method, cell type, species): TCF4 23295773 CHIPSEQ U87 HUMAN
